PMC2276341__F3
Homo sapiens, Harmonizome dataset PFOCR Pathway Figure Associations 2023

Network analysis of target genes (Pathway Figure Optical Character Recognition, )

Study: PMC2276341
Link: https://pfocr.wikipathways.org/figures/PMC2276341__F3.html
Set type: pathway

Genes (7):
PIGC, ISLR, TPO, SFRP4, PMF1, NEUROD2, TCF12
